# digestive system development (GO:0055123)

Organism: Danio rerio
Source: FishEnrichr library GO Biological Process 2018
Set type: genes annotated to a Gene Ontology biological process

Genes (51):
- sec13 (SEC13 homolog, nuclear pore and COPII coat complex component)
- dnmt3bb
- mb (myoglobin)
- gata2a (GATA binding protein 2a)
- tbx16 (T-box transcription factor 16)
- ptgs1 (prostaglandin-endoperoxide synthase 1)
- gata6 (GATA binding protein 6)
- selenoh (selenoprotein H)
- rps6ka3a (ribosomal protein S6 kinase A3a)
- hdac1 (histone deacetylase 1)
- gata1b (GATA binding protein 1b)
- hoxc8a (homeobox C8a)
- ppdpfb (pancreatic progenitor cell differentiation and proliferation factor b)
- notch1a (notch receptor 1a)
- sec31a (SEC31 homolog A, COPII coat complex component)
- apc (APC regulator of WNT signaling pathway)
- ptf1a (pancreas associated transcription factor 1a)
- gata3 (GATA binding protein 3)
- sbds (SBDS ribosome maturation factor)
- rdh1 (retinol dehydrogenase 1)
- gata5 (GATA binding protein 5)
- pes1 (pescadillo ribosomal biogenesis factor 1)
- gata1a (GATA binding protein 1a)
- mtch2 (mitochondrial carrier homolog 2)
- ppdpfa (pancreatic progenitor cell differentiation and proliferation factor a)
- mtor (mechanistic target of rapamycin kinase)
- klf5a (KLF transcription factor 5a)
- fgf24 (fibroblast growth factor 24)
- nup54 (nucleoporin 54)
- rpl3 (ribosomal protein L3)
- dnmt1 (DNA methyltransferase 1)
- bhmt (betaine--homocysteine S-methyltransferase)
- gata2b (GATA binding protein 2b)
- gata4 (GATA binding protein 4)
- ehmt2 (euchromatic histone lysine methyltransferase 2)
- ptger2a (prostaglandin E receptor 2a (subtype EP2))
- sart3 (spliceosome associated factor 3, U4/U6 recycling protein)
- fgfrl1a (fibroblast growth factor receptor like 1a)
- cdx1b (caudal type homeobox 1 b)
- ptgs2a (prostaglandin-endoperoxide synthase 2a)
- celf1 (cugbp, Elav-like family member 1)
- ddx46 (DEAD-box helicase 46)
- dhrs9 (dehydrogenase/reductase 9)
- isl1a (ISL LIM homeobox 1a)
- tbxta (T-box transcription factor Ta)
- leg1
- ptger4a (prostaglandin E receptor 4 (subtype EP4) a)
- bmp4 (bone morphogenetic protein 4)
- nr5a2 (nuclear receptor subfamily 5, group A, member 2)
- dhps (deoxyhypusine synthase)
- trpm7 (transient receptor potential cation channel, subfamily M, member 7)
